# PBX1

Organism: Homo sapiens
Source: miEAA, TransmiR Transcription factors precursor

microRNAs (494):
hsa-let-7a-1, hsa-let-7c, hsa-let-7d, hsa-let-7f-1, hsa-mir-101-2, hsa-mir-10392, hsa-mir-10394, hsa-mir-10395, hsa-mir-10396a, hsa-mir-10397, hsa-mir-10398, hsa-mir-103a-2, hsa-mir-106b, hsa-mir-1178, hsa-mir-1183, hsa-mir-1184-1, hsa-mir-12119, hsa-mir-12124, hsa-mir-12127, hsa-mir-12136, hsa-mir-1224, hsa-mir-1226, hsa-mir-1234, hsa-mir-1244-1, hsa-mir-1247,
hsa-mir-1248, hsa-mir-1249, hsa-mir-1252, hsa-mir-1255a, hsa-mir-1255b-1, hsa-mir-125b-2, hsa-mir-126, hsa-mir-1260a, hsa-mir-1266, hsa-mir-1270, hsa-mir-1276, hsa-mir-128-1, hsa-mir-128-2, hsa-mir-1281, hsa-mir-1284, hsa-mir-1286, hsa-mir-1291, hsa-mir-1302-10, hsa-mir-1302-2, hsa-mir-1302-3, hsa-mir-1302-5, hsa-mir-1306, hsa-mir-139, hsa-mir-140, hsa-mir-141,
hsa-mir-142, hsa-mir-146a, hsa-mir-1470, hsa-mir-148b, hsa-mir-150, hsa-mir-151a, hsa-mir-153-2, hsa-mir-1537, hsa-mir-1539, hsa-mir-154, hsa-mir-155, hsa-mir-15a, hsa-mir-16-1, hsa-mir-17, hsa-mir-181a-2, hsa-mir-181b-2, hsa-mir-182, hsa-mir-1843, hsa-mir-185, hsa-mir-18a, hsa-mir-1908, hsa-mir-191, hsa-mir-1910, hsa-mir-1913, hsa-mir-1914,
hsa-mir-1915, hsa-mir-192, hsa-mir-194-2, hsa-mir-195, hsa-mir-196b, hsa-mir-1972-1, hsa-mir-1972-2, hsa-mir-1976, hsa-mir-199b, hsa-mir-19a, hsa-mir-19b-1, hsa-mir-200a, hsa-mir-200b, hsa-mir-200c, hsa-mir-20a, hsa-mir-21, hsa-mir-2114, hsa-mir-22, hsa-mir-223, hsa-mir-2467, hsa-mir-25, hsa-mir-26b, hsa-mir-2861, hsa-mir-296, hsa-mir-298,
hsa-mir-29b-2, hsa-mir-29c, hsa-mir-301a, hsa-mir-3064, hsa-mir-30c-1, hsa-mir-30e, hsa-mir-3125, hsa-mir-3128, hsa-mir-3134, hsa-mir-3142, hsa-mir-3145, hsa-mir-3150a, hsa-mir-3151, hsa-mir-3153, hsa-mir-3154, hsa-mir-3155a, hsa-mir-3155b, hsa-mir-3158-1, hsa-mir-3159, hsa-mir-3161, hsa-mir-3162, hsa-mir-3163, hsa-mir-3166, hsa-mir-3175, hsa-mir-3177,
hsa-mir-3180-1, hsa-mir-3180-2, hsa-mir-3180-3, hsa-mir-3181, hsa-mir-3183, hsa-mir-3186, hsa-mir-3188, hsa-mir-3190, hsa-mir-3191, hsa-mir-3198-2, hsa-mir-3199-2, hsa-mir-32, hsa-mir-3202-2, hsa-mir-320e, hsa-mir-339, hsa-mir-33a, hsa-mir-33b, hsa-mir-342, hsa-mir-34a, hsa-mir-3605, hsa-mir-3610, hsa-mir-3613, hsa-mir-3614, hsa-mir-3618, hsa-mir-3621,
hsa-mir-3648-2, hsa-mir-3649, hsa-mir-3654, hsa-mir-3657, hsa-mir-3659, hsa-mir-3680-1, hsa-mir-3688-2, hsa-mir-369, hsa-mir-3690-1, hsa-mir-3690-2, hsa-mir-3692, hsa-mir-377, hsa-mir-378d-1, hsa-mir-378d-2, hsa-mir-378e, hsa-mir-3908, hsa-mir-3909, hsa-mir-3913-1, hsa-mir-3916, hsa-mir-3917, hsa-mir-3918, hsa-mir-3922, hsa-mir-3925, hsa-mir-3928, hsa-mir-3934,
hsa-mir-3940, hsa-mir-3943, hsa-mir-3945, hsa-mir-3960, hsa-mir-409, hsa-mir-410, hsa-mir-412, hsa-mir-425, hsa-mir-4254, hsa-mir-4258, hsa-mir-4269, hsa-mir-4274, hsa-mir-4281, hsa-mir-4287, hsa-mir-429, hsa-mir-4309, hsa-mir-4310, hsa-mir-4312, hsa-mir-4315-1, hsa-mir-4315-2, hsa-mir-4316, hsa-mir-4326, hsa-mir-4329, hsa-mir-4418, hsa-mir-4420,
hsa-mir-4425, hsa-mir-4432, hsa-mir-4437, hsa-mir-4440, hsa-mir-4441, hsa-mir-4442, hsa-mir-4444-1, hsa-mir-4448, hsa-mir-4457, hsa-mir-4462, hsa-mir-4470, hsa-mir-4479, hsa-mir-4480, hsa-mir-4482, hsa-mir-4485, hsa-mir-4486, hsa-mir-4487, hsa-mir-4489, hsa-mir-4496, hsa-mir-4504, hsa-mir-4505, hsa-mir-4506, hsa-mir-4507, hsa-mir-4508, hsa-mir-4511,
hsa-mir-4513, hsa-mir-4514, hsa-mir-4517, hsa-mir-4518, hsa-mir-4525, hsa-mir-4526, hsa-mir-4530, hsa-mir-4531, hsa-mir-4537, hsa-mir-4538, hsa-mir-4539, hsa-mir-454, hsa-mir-4632, hsa-mir-4636, hsa-mir-4638, hsa-mir-4639, hsa-mir-4644, hsa-mir-4648, hsa-mir-4649, hsa-mir-4654, hsa-mir-4655, hsa-mir-4657, hsa-mir-4665, hsa-mir-4671, hsa-mir-4672,
hsa-mir-4676, hsa-mir-4677, hsa-mir-4680, hsa-mir-4687, hsa-mir-4688, hsa-mir-4690, hsa-mir-4691, hsa-mir-4700, hsa-mir-4709, hsa-mir-4721, hsa-mir-4727, hsa-mir-4729, hsa-mir-4736, hsa-mir-4737, hsa-mir-4738, hsa-mir-4744, hsa-mir-4745, hsa-mir-4748, hsa-mir-4750, hsa-mir-4751, hsa-mir-4752, hsa-mir-4753, hsa-mir-4756, hsa-mir-4758, hsa-mir-4761,
hsa-mir-4762, hsa-mir-4769, hsa-mir-4772, hsa-mir-4773-2, hsa-mir-4774, hsa-mir-4779, hsa-mir-4781, hsa-mir-4784, hsa-mir-4786, hsa-mir-4794, hsa-mir-4796, hsa-mir-4800, hsa-mir-486-1, hsa-mir-496, hsa-mir-497, hsa-mir-4999, hsa-mir-5000, hsa-mir-5001, hsa-mir-5004, hsa-mir-5010, hsa-mir-5047, hsa-mir-5087, hsa-mir-5088, hsa-mir-5093, hsa-mir-5187,
hsa-mir-5188, hsa-mir-5189, hsa-mir-5190, hsa-mir-5191, hsa-mir-5192, hsa-mir-5193, hsa-mir-5195, hsa-mir-541, hsa-mir-548aa-2, hsa-mir-548ac, hsa-mir-548ag-2, hsa-mir-548at, hsa-mir-548au, hsa-mir-548aw, hsa-mir-548b, hsa-mir-548bb, hsa-mir-548d-1, hsa-mir-548e, hsa-mir-548h-2, hsa-mir-548h-3, hsa-mir-548s, hsa-mir-548t, hsa-mir-548v, hsa-mir-550a-1, hsa-mir-551a,
hsa-mir-555, hsa-mir-556, hsa-mir-5571, hsa-mir-558, hsa-mir-5585, hsa-mir-562, hsa-mir-568, hsa-mir-5682, hsa-mir-5683, hsa-mir-5688, hsa-mir-569, hsa-mir-5690, hsa-mir-570, hsa-mir-5706, hsa-mir-571, hsa-mir-578, hsa-mir-595, hsa-mir-598, hsa-mir-599, hsa-mir-607, hsa-mir-6079, hsa-mir-609, hsa-mir-612, hsa-mir-6125, hsa-mir-6127,
hsa-mir-613, hsa-mir-616, hsa-mir-620, hsa-mir-623, hsa-mir-624, hsa-mir-625, hsa-mir-628, hsa-mir-629, hsa-mir-634, hsa-mir-636, hsa-mir-637, hsa-mir-638, hsa-mir-639, hsa-mir-640, hsa-mir-641, hsa-mir-647, hsa-mir-648, hsa-mir-650, hsa-mir-6505, hsa-mir-6511a-1, hsa-mir-6513, hsa-mir-6514, hsa-mir-6515, hsa-mir-6516, hsa-mir-6529,
hsa-mir-656, hsa-mir-658, hsa-mir-671, hsa-mir-6719, hsa-mir-6721, hsa-mir-6722, hsa-mir-6726, hsa-mir-6728, hsa-mir-6729, hsa-mir-6730, hsa-mir-6731, hsa-mir-6733, hsa-mir-6734, hsa-mir-6737, hsa-mir-6739, hsa-mir-6746, hsa-mir-6749, hsa-mir-6750, hsa-mir-6751, hsa-mir-6752, hsa-mir-6753, hsa-mir-6754, hsa-mir-6759, hsa-mir-676, hsa-mir-6762,
hsa-mir-6766, hsa-mir-6769a, hsa-mir-6769b, hsa-mir-6770-1, hsa-mir-6770-3, hsa-mir-6773, hsa-mir-6774, hsa-mir-6777, hsa-mir-6780a, hsa-mir-6782, hsa-mir-6785, hsa-mir-6788, hsa-mir-6791, hsa-mir-6793, hsa-mir-6796, hsa-mir-6797, hsa-mir-6798, hsa-mir-6799, hsa-mir-6800, hsa-mir-6801, hsa-mir-6802, hsa-mir-6803, hsa-mir-6804, hsa-mir-6810, hsa-mir-6813,
hsa-mir-6816, hsa-mir-6819, hsa-mir-6822, hsa-mir-6823, hsa-mir-6827, hsa-mir-6829, hsa-mir-6830, hsa-mir-6832, hsa-mir-6833, hsa-mir-6835, hsa-mir-6836, hsa-mir-6837, hsa-mir-6839, hsa-mir-6840, hsa-mir-6842, hsa-mir-6844, hsa-mir-6847, hsa-mir-6848, hsa-mir-6849, hsa-mir-6854, hsa-mir-6855, hsa-mir-6859-1, hsa-mir-6863, hsa-mir-6864, hsa-mir-6865,
hsa-mir-6869, hsa-mir-6871, hsa-mir-6874, hsa-mir-6878, hsa-mir-6879, hsa-mir-6880, hsa-mir-6881, hsa-mir-6882, hsa-mir-6883, hsa-mir-6888, hsa-mir-7-1, hsa-mir-7109, hsa-mir-711, hsa-mir-7113, hsa-mir-7114, hsa-mir-7705, hsa-mir-7706, hsa-mir-7846, hsa-mir-7847, hsa-mir-7848, hsa-mir-7850, hsa-mir-7852, hsa-mir-7853, hsa-mir-7855, hsa-mir-8064,
hsa-mir-8066, hsa-mir-8071-1, hsa-mir-8072, hsa-mir-8086, hsa-mir-8089, hsa-mir-875, hsa-mir-921, hsa-mir-922, hsa-mir-92a-1, hsa-mir-93, hsa-mir-933, hsa-mir-939, hsa-mir-941-1, hsa-mir-941-2, hsa-mir-941-3, hsa-mir-941-4, hsa-mir-941-5, hsa-mir-95, hsa-mir-99a
